# MP_INCREASED_INGUINAL_FAT_PAD_WEIGHT

Organism: Mus musculus
Source: MSigDB 2026.2.Mm, Mammalian Phenotype Ontology

greater than average weight of the encapsulated adipose tissue found in the groin

Members (21):
a Nos3 Serpina3c Cdkn1a Pnpla2 Selenov Lep Slc30a5 Cdkn1b Ehd2 Pomc Gdf15 Selenom Npy6r Akr1b7 Il1r1 Npffr2 C1ql4 Esr1 Wrn Aida

Exact source: MP:0009292
